AGG codon-amino acid adaptor activity
Nakaseomyces glabratus CBS 138, Gene Ontology annotations

A triplet codon-amino acid adaptor activity that recognizes an AGG codon.

Identifier: GO:0033448
Parent terms: is a triplet codon-amino acid adaptor activity
Aspect: molecular function
Evidence codes: ISM sequence model

Genes annotated directly (1):
- tR(CCU)1 (tRNA-Arg): enables, ISM PMID:9023104
